# leukotriene-C4 synthase activity

Organism: Xenopus tropicalis
Source: Gene Ontology annotations
Aspect: molecular function
Evidence codes: IBA biological aspect of ancestor; IEA electronic annotation

Catalysis of the reaction: leukotriene C(4) = glutathione + leukotriene A(4).

Genes annotated directly (2):
- mgst3 (microsomal glutathione S-transferase 3): enables, IEA
- XB5796436 (provisional ortholog of microsomal glutathione S-transferase 3): enables, IEA

Genes annotated directly: enables, IBA (5):
alox5ap, LOC100127860, ltc4s, ltc4s.2, mgst2

Identifier: GO:0004464
Parent terms: is a carbon-sulfur lyase activity
